# T killer, large intestine

Organism: Homo sapiens
Source: Human Reference Atlas ASCT+B tables
Organ: large intestine

Gene markers (4):
- CD8A (CD8 subunit alpha)
- CD4 (CD4 molecule)
- FOXP3 (forkhead box P3)
- CD3

Protein markers (4):
- CD8A (CD8 subunit alpha)
- FOXP3 (forkhead box P3)
- CD3
- CD4 (CD4 molecule)

Located in: dermal skin-associated lymphoid tissue; subcutaneous skin-associated lymphoid tissue
